# Gabpa

Organism: Mus musculus
Source: miEAA, miRTarBase mature

microRNAs (5):
mmu-miR-15a-5p, mmu-miR-340-5p, mmu-miR-344g-3p, mmu-miR-503-5p, mmu-miR-760-3p
